# cell surface receptor signaling pathway via STAT

Organism: Drosophila melanogaster
Source: Gene Ontology annotations
Aspect: biological process
Evidence codes: IDA direct assay

An intracellular signal transduction process in which STAT proteins (Signal Transducers and Activators of Transcription) convey a signal to trigger a change in the activity or state of a cell. The STAT cascade begins with receptor activation followed by activation of STAT proteins by kinases. It proceeds through STA dimerization and subsequent nuclear translocation of STAT proteins, and ends with regulation of target gene expression by STAT proteins.

Genes annotated directly (1):
- Stat92E (Signal-transducer and activator of transcription protein at 92E): involved in, IDA (part of antiviral innate immune response) PMID:36817462

Further genes annotated to more specific terms (6):
- dome (domeless)
- hop (hopscotch)
- Ptp61F (Protein tyrosine phosphatase 61F)
- upd1 (unpaired 1)
- upd2 (unpaired 2)
- upd3 (unpaired 3)

Identifier: GO:0097696
Synonyms: kinase activated-STAT cascade; kinase-STAT cascade; receptor signaling pathway via STAT; STAT signalling pathway
Parent terms: is a cell surface receptor signaling pathway
Child terms with annotated genes: cell surface receptor signaling pathway via JAK-STAT (7)
